# RSK-IN-2

Organism: Homo sapiens
Source: Probes & Drugs

Targets (4):
- RPS6KA1 (ribosomal protein S6 kinase A1): biochemical pActivity 7.51
- RPS6KA2 (ribosomal protein S6 kinase A2): biochemical pActivity 7.69
- RPS6KA3 (ribosomal protein S6 kinase A3): biochemical pActivity 7.42
- RPS6KA6 (ribosomal protein S6 kinase A6): biochemical pActivity 7.04
